Organism: Rattus norvegicus
Source: Gene Ontology annotations
Aspect: molecular function
Evidence codes: IBA biological aspect of ancestor; IDA direct assay; IEA electronic annotation; ISO sequence orthology

Genes annotated directly (5):
- Abca1 (ATP binding cassette subfamily A member 1): enables, IDA PMID:15907796
- Apoa2 (apolipoprotein A2): enables, IBA; ISO
- Lrp8 (LDL receptor related protein 8): enables, IDA PMID:2993274
- Pltp (phospholipid transfer protein): enables, IEA; ISO
- Trem2 (triggering receptor expressed on myeloid cells 2): enables, IEA; ISO

Genes annotated directly: enables, ISO (9):
Cd36, Apoa1, Hspd1, Gpihbp1, LOC134486712, Mir30c1, Cd36l1, Scarb1, Mir30c2

GO term: high-density lipoprotein particle binding
Binding to high-density lipoprotein particle, a lipoprotein particle with a high density (typically 1.063-1.21 g/ml) and a diameter of 5-10 nm that contains APOAs and may contain APOCs and APOE.
Identifier: GO:0008035
Synonyms: HDL binding
Parent terms: is a lipoprotein particle binding
